TG(22:1(13Z)/18:1(11Z)/20:2n6)
Homo sapiens, Harmonizome dataset HMDB Metabolites of Enzymes

Link: http://www.hmdb.ca/metabolites/HMDB51565
Set type: metabolite
Association: protein-metabolite associations by manual literature curation
Measurement: association by literature curation

Genes (34):
APOA1, APOA4, APOA5, APOB, APOC3, APOE, CD36, CEL, CES1, CETP, CPT1A, CPT1B, CPT2, DGAT1, DGAT2, LIPA, LIPC, LIPE, LIPF, LIPG, LPL, MGLL, MOGAT1, MOGAT2, MOGAT3,
MTTP, P4HB, PLB1, PNLIP, PNLIPRP1, PNLIPRP2, PNPLA3, PNPLA4, SLC27A1
